# GMP biosynthetic process

Organism: Macaca mulatta
Source: Gene Ontology annotations
Aspect: biological process
Evidence codes: IBA biological aspect of ancestor; IEA electronic annotation

The chemical reactions and pathways resulting in the formation of GMP, guanosine monophosphate.

Genes annotated directly (1):
- GMPS (guanine monophosphate synthase): involved in, IEA; IBA

Genes annotated directly: involved in, IEA (9):
- ADSL (adenylosuccinate lyase)
- ATIC (5-aminoimidazole-4-carboxamide ribonucleotide formyltransferase/IMP cyclohydrolase)
- GART (phosphoribosylglycinamide formyltransferase, phosphoribosylglycinamide synthetase, phosphoribosylaminoimidazole synthetase)
- IMPDH1 (inosine monophosphate dehydrogenase 1)
- IMPDH2 (inosine monophosphate dehydrogenase 2)
- LOC698764 (inosine-5'-monophosphate dehydrogenase 1)
- PAICS (phosphoribosylaminoimidazole carboxylase and phosphoribosylaminoimidazolesuccinocarboxamide synthase)
- PFAS (phosphoribosylformylglycinamidine synthase)
- PPAT (phosphoribosyl pyrophosphate amidotransferase)

Further genes annotated to more specific terms (4):
ADA ADK AMPD1 HPRT1

Identifier: GO:0006177
Synonyms: GMP anabolism; GMP biosynthesis; GMP formation; GMP synthesis
Parent terms: is a purine ribonucleotide biosynthetic process; is a purine ribonucleoside monophosphate biosynthetic process; is a GMP metabolic process
Child terms with annotated genes: GMP salvage (4)
